# abnormal cell-mediated immunity

Organism: Mus musculus
Source: Mouse Genome Informatics, Mammalian Phenotype annotations of single-gene genotypes
Further genes annotated only to more specific terms: 1437

abnormal function of any adaptive immune response in which T cells play a main role

Genes whose perturbation gives this phenotype (19):
- Il2rg (interleukin 2 receptor, gamma chain): Il2rg<tm1Wjl>/Y PMID:15263024
- Tnfrsf21 (tumor necrosis factor receptor superfamily, member 21): Tnfrsf21<tm1Vmd>/Tnfrsf21<tm1Vmd> PMID:11714751
- Apoe (apolipoprotein E): Apoe<tm1Unc>/Apoe<tm1Unc> PMID:17296788
- Cd36 (CD36 molecule): Cd36<obl>/Cd36<obl> PMID:15690042
- Stx11 (syntaxin 11): Stx11<tm1Bupa>/Stx11<tm1Bupa> PMID:23042080
- Crh (corticotropin releasing hormone): Crh<tm1Maj>/Crh<tm1Maj> PMID:15843539
- Fcgr1 (Fc receptor, IgG, high affinity I): Fcgr1<tm1Hoga>/Fcgr1<tm1Hoga> PMID:11911823
- Nbn (nibrin): Nbn<tm1Xu>/Nbn<tm1Xu> PMID:11889050
- Tnfsf4 (tumor necrosis factor (ligand) superfamily, member 4): Tnfsf4<tm1Shr>/Tnfsf4<tm1Shr> PMID:10626891
- Cebpb (CCAAT/enhancer binding protein beta): Cebpb<tm1Vpo>/Cebpb<tm1Vpo> PMID:7744000
- Orai1 (ORAI calcium release-activated calcium modulator 1): Orai1<tm1Rao>/Orai1<tm1Rao> PMID:18591248
- Inpp5d (inositol polyphosphate-5-phosphatase D): Inpp5d<tm1Rkh>/Inpp5d<tm1Rkh> PMID:10606629
- Plau (plasminogen activator, urokinase): Plau<tm1Mlg>/Plau<tm1Mlg> PMID:11777975
- Relb (Relb proto-oncogene, NFKB subunit): Relb<tm1Brv>/Relb<tm1Brv> PMID:7834753
- Tlr6 (toll-like receptor 6): Tlr6<int>/Tlr6<int> PMID:16832055
- C3 (complement component 3): C3<tm1Crr>/C3<tm1Crr> PMID:8524789
- Myd88 (myeloid differentiation primary response gene 88): Myd88<lkd>/Myd88<lkd> PMID:16832055
- rsm1 (defective resistance to Schistosoma mansoni): rsm1/rsm1 PMID:3091695
- Sell (selectin, lymphocyte): Sell<tm1Pest>/Sell<tm1Pest> PMID:8976188

Identifier: MP:0002421
Synonyms: cell-mediated immunity dysfunction
Parent terms: is a abnormal immune system physiology
Child terms with annotated genes: abnormal leukocyte physiology (1412); abnormal professional antigen presenting cell physiology (991); abnormal type IV hypersensitivity reaction (88)
